Organism: Macaca mulatta
Source: Gene Ontology annotations
Aspect: biological process
Evidence codes: IBA biological aspect of ancestor; IEA electronic annotation

Genes annotated directly (4):
- COL13A1 (collagen type XIII alpha 1 chain): involved in, IEA
- CRIPTO (cripto, EGF-CFC family member): involved in, IEA
- ERMN (ermin): involved in, IBA
- FOXF1 (forkhead box F1): involved in, IEA

Further genes annotated to more specific terms (37):
- BMP4 (bone morphogenetic protein 4)
- BTBD7 (BTB domain containing 7)
- COL4A1 (collagen type IV alpha 1 chain)
- CSMD1 (CUB and Sushi multiple domains 1)
- CTSH (cathepsin H)
- CTSZ (cathepsin Z)
- DLL4 (delta like canonical Notch ligand 4)
- EDNRA (endothelin receptor type A)
- ENG (endoglin)
- EPHA2 (EPH receptor A2)
- F7HJH1
- FGF1 (fibroblast growth factor 1)
- FGF10 (fibroblast growth factor 10)
- FGF2 (fibroblast growth factor 2)
- FOXD1 (forkhead box D1)
- GDF2 (growth differentiation factor 2)
- HS3ST3A1 (heparan sulfate-glucosamine 3-sulfotransferase 3A1)
- LHX1 (LIM homeobox 1)
- LOC114673061
- MET (MET proto-oncogene, receptor tyrosine kinase)
- MKS1 (MKS transition zone complex subunit 1)
- NKX2-1 (NK2 homeobox 1)
- NKX3-1 (NK3 homeobox 1)
- NRARP (NOTCH regulated ankyrin repeat protein)
- PAK1 (p21 (RAC1) activated kinase 1)
- PAX2 (paired box 2)
- PAX8 (paired box 8)
- PKD1 (polycystin 1, transient receptor potential channel interacting)
- PKD2 (polycystin 2, transient receptor potential cation channel)
- SEMA3E (semaphorin 3E)
- SFRP2 (secreted frizzled related protein 2)
- SLIT2 (slit guidance ligand 2)
- SOX9 (SRY-box transcription factor 9)
- TBX2 (T-box transcription factor 2)
- TIE1 (tyrosine kinase with immunoglobulin like and EGF like domains 1)
- VEGFA (vascular endothelial growth factor A)
- WT1 (WT1 transcription factor)

GO term: morphogenesis of a branching structure
The process in which the anatomical structures of branches are generated and organized. A branch is a division or offshoot from a main stem. Examples in animals would include blood vessels, nerves, lymphatics and other endothelial or epithelial tubes.
Identifier: GO:0001763
Synonyms: branching morphogenesis
Parent terms: is a anatomical structure morphogenesis; is a multicellular organismal process
Child terms with annotated genes: morphogenesis of a branching epithelium (37)
